Lennox-Gastaut syndrome
Danio rerio, Alliance of Genome Resources disease annotations

A childhood electroclinical syndrome that is characterized by frequent seizures and intellectual disability that present in early childhood.

Identifier: DOID:0050561
Synonyms: childhood epileptic encephalopathy with diffuse slow spikes and waves; epileptic encephalopathy, Lennox-Gastaut type; Lennox-Gastaut syndromes; Lennox syndrome; macrocephaly and epileptic encephalopathy
Parent terms: is a childhood electroclinical syndrome
Evidence codes: IEA electronic annotation

Associated genes (1):
- gabrb3 (gamma-aminobutyric acid type A receptor subunit beta3): implicated via orthology, IEA based on Gabrb3 (Mmu)
